Organism: Drosophila melanogaster
Source: Gene Ontology annotations
Aspect: biological process
Evidence codes: IEA electronic annotation

Genes annotated directly (1):
- CNT2 (Concentrative nucleoside transporter 2): involved in, IEA

Further genes annotated to more specific terms (9):
Ant2 CG7943 MFS18 Papst2 PMP34 SCaMC sesB sll w

GO term: purine nucleotide transport
The directed movement of a purine nucleotide, any compound consisting of a purine nucleoside esterified with (ortho)phosphate, into, out of or within a cell.
Identifier: GO:0015865
Parent terms: is a nucleotide transport
Child terms with annotated genes: guanine nucleotide transport (2); purine ribonucleotide transport (8); adenine nucleotide transport (8)
